Organism: Homo sapiens
Source: Orphanet rare diseases and associated genes

Associated genes (1):
- HBB (hemoglobin subunit beta): disease-causing germline mutation(s), PMID:21886666

Disease: Beta-thalassemia major
Beta-thalassemia (BT) major is a severe early-onset form of BT characterized by severe anemia requiring regular red blood cell transfusions.
Identifier: ORPHA:231214
Parent terms: is a Beta-thalassemia
